Organism: Homo sapiens
Source: miEAA, NPInter precursor

microRNAs (7):
- hsa-mir-148a
- hsa-mir-148b
- hsa-mir-196a-2
- hsa-mir-206
- hsa-mir-320a
- hsa-mir-6838
- hsa-mir-98

microRNA set: NONHSAG029331
